Transcription factor: DMRT1 (doublesex and mab-3 related transcription factor 1)
Species: Homo sapiens
Database: ChEA3 tissue library, other lower GI
Content: genes co-expressed with the factor in samples of this tissue

Co-expressed genes (300):
RPL7P34, RP5-933K21.2, RP11-304C12.4, NPM1P14, RP3-405J10.5, RPL21P7, RNF212B, NPM1P38, VPS45, VN1R84P, RPL5P2, HMGB1P9, RPS27P12, OR10H4, GARIN3, SOD1P2, VDAC3P1, RP11-745I13.1, ABHD17AP3, RP11-29H23.6, CTD-2124B8.2, RP11-571F15.2, RPL26P31, RP11-603B24.1, LDHAP5,
FRG1DP, OR52T1P, USP12PY, TOPORS, POU5F1P6, RSL24D1P11, PMS1, MTND4P32, IGF1, RP11-640N20.8, COL6A4P1, DUXB, CHORDC2P, CYCSP52, RDM1, H2AC3P, RP1-7G5.5, RWDD4P1, RPS3AP53, AC112198.1, RP11-137L10.5, RP11-328C8.2, RP11-540B6.3, PDE6C, RP11-320L11.2,
CD1E, L34079.2, RP11-574M7.1, RP11-299J3.6, PGBD1, CAGE1, HMGN1P14, ERICH6B, SLC10A5, RP11-83M16.3, GOLGA6L6, CTA-246H3.8, VN1R1, TMEM167B, RP3-408N23.4, NPM1P9, AC005154.8, TIMM9P2, PDC, OR10AE1P, VN1R87P, AL354822.1, UBE2Q2P10, HNRNPH1, BIVM,
CAPRIN2, RP11-797H7.1, GLMN, SNX6P1, GTPBP8, NAP1L1, RERGL, RP11-44N12.4, CTC-471J1.10, TDRD6, RP11-241F15.10, ZNF658B, RP11-685B14.3, BNIP3P39, TAF1B, RAB6C-AS1, CTD-2192J16.17, RP11-708L7.9, CBX3P2, AC087350.1, RP11-278J20.2, YBX1P4, AC136612.1, RP11-478C6.6, PLA2G7,
TMED10P2, CBLN4, CEP290, PLPPR5, RPS3AP40, RP11-798G7.4, WDR17, KRT18P50, SNRNP48, RP5-966M1.5, CTD-2623N2.3, PLSCR5, POLR2KP1, AC090954.5, TUBBP9, RBM25, CTB-161M19.1, RP11-242D8.2, SSR1, RP11-478C6.5, POTEB3, INSL4, SEC63, AC026369.1, CTDSPL2,
ZNF726, RP11-804F13.2, AC005776.1, ZNF33BP1, WNT16, CLHC1, MAP9, RP11-255H23.5, ZNF502, KARS1P3, BNIP3P17, DEFB122, MTCO1P19, CDC27P1, AGGF1P3, RP11-317B17.3, NHS, RP11-678L1.1, ZNF729, SEPTIN14, PARPBP, ECEL1P2, NME8, TRIM60P17, PHF6,
FAM199X, RPL21P65, VN1R85P, SMIM17, RP11-611L7.2, PCDHB12, RP11-266L9.3, AC007000.10, GS1-304P7.1, GASK1B, MTND4LP7, FGFR1OP2, ALG6, HTR1F, DCD, HMGB1, DPY19L2, NUCKS1, C7orf25, RP11-258C19.4, RP11-454L9.2, KLHDC1, RP11-349G13.3, ARID4A, SLC68A2P,
PJVK, ZNF781, RORB, RP11-123N4.4, MTND5P28, ATG14, CNTNAP3P1, OTUD6B, ECM2, CTD-2542C24.14, AL022397.1, AC004893.10, RP11-995C19.2, RP11-390G14.1, PARP11, ZSWIM2, XKR6, RP11-517P14.7, B3GALNT1, MTCO2P11, VN1R42P, RP13-210D15.8, RANP4, RP11-144O23.8, AC015922.7,
UBE2D3P3, WHAMMP2, ZNF37BP, SOHLH2, TRA2A, RP11-401N16.2, RAB6C, MTCO1P30, RP11-210N13.1, ATG4C, RP11-1365D11.1, GPALPP1, GIN1, SYCP2, CAVIN4, RP11-458F8.1, PLCZ1, CEP85L, RP11-49I11.2, ZFP69B, BNIP3P32, MCIDAS, FXR1, METTL14, RP3-382I10.7,
YBX1P1, RP11-746P2.3, MTND4P15, NAALAD2, MTCO2P16, MSTN, OR1L3, AC073415.2, TGDS, IL26, OSTCP1, ANKRD20A7P, MSANTD3-TMEFF1, KRR1, MTX3, CTD-3030D20.1, LRRCC1, RP1-177A13.1, CNBD1, SCN2A, RUMY4, DPY19L2P1, THOC2, ZNF732, RP11-326C3.16,
NDUFA5P4, AADACL3, ING3, RP11-313J2.1, PCNP, TRMT5, HMGB3P18, GOLGA8CP, BNIP3P20, EDNRA, FBXO45, PNISR, TMEM263, PLA2G12AP1, LARP7P2, SRSF11, SIRT1, TMPRSS11CP, RP11-724O16.1, CTD-3162L10.5, BBS10, RP11-397J20.1, LLNLF-18A12.1, FAM76B, RWDD4,
RP11-147K6.1, RP11-87N3.6, SLC26A7, PPP2R5E, PPIAL4E, TDRD15, SNRPGP14, TRIM13, ZNF849P, VDAC1P13, TTC14, VNN3P, MMP21, AC073063.10, ZBTB6, RP11-613F22.6, BNIP3P24, RP11-686D22.3, AP000357.4, ABRAXAS1, RP3-468K18.6, KATNBL1, SNTB2, CHORDC1, TCERG1
